Gene list: regulation of cysteine-type endopeptidase activity
Species: Homo sapiens
Database: Harmonizome dataset GO Biological Process Annotations
Description: Any process that modulates the frequency, rate or extent of cysteine-type endopeptidase activity. (Gene Ontology, GO_2000116)
Link: http://amigo.geneontology.org/amigo/term/GO:2000116
Set type: biological process
Association: gene-biological process associations from curated gene annotations
Measurement: association by literature curation

Genes (205):
GSN, S100A8, MAP3K5, PAX2, VCP, COA8, MDM2, IL6, CD27, CRYAB, ARL6IP5, DDX3X, BIRC7, NGF, PMAIP1, CCK, NKX3-1, TRIAP1, PLAUR, MGMT, TBC1D10A, USP47, VIL1, NGFR, DHCR24,
S100A9, BOK, BCL10, CASP3, PDCD2, LAMTOR5, RAG1, CFLAR, NEK5, SMAD3, SFRP2, PPARG, PPM1F, UACA, FABP1, RAF1, BAK1, CTSH, CASP14, RPS6KA3, MAPK9, EIF2AK3, HSPE1, IFT57, FOXL2,
BCL2L12, TNFRSF10A, SNCA, CCN1, SERPINB9, P2RX1, DPEP1, BIRC8, ALOX12, FASLG, AQP1, SH3RF1, CRADD, TFAP2B, TNFSF14, CASP8, CASP10, FIS1, SOX7, PDCD6, PML, MUL1, GPER1, CDH1, BAX,
CCN2, DELE1, WNT3A, MT3, TPD52L1, BCL2L13, SOX2, PCID2, POR, PRDX3, COL4A3, LCK, YWHAE, AIM2, VEGFA, PARK7, NAIP, BIRC3, FAM162A, MMP9, TRADD, INTS1, F3, HERPUD1, RPS6KA1,
APAF1, HIP1, AIFM1, GPI, DAPK1, HSPD1, CIDEB, GAS6, CDKN2D, FADD, NOL3, PRDX5, CSNK2A1, CYCS, ROBO1, RPS27L, PIDD1, TNFRSF10B, REST, NLRP2, XDH, CYFIP2, GPX1, CASP8AP2, MICAL1,
RACK1, IFI6, LEF1, DLC1, RFFL, MEFV, HMGB1, NODAL, DNAJB6, IFI27, ARRB2, SFN, TP63, MAP2K5, TNFAIP8, XIAP, CASP9, MTCH1, CASP7, ANP32B, HGF, AKT1, BIRC5, BEX3, THBS1,
CD44, IGBP1, BAD, IFI16, BIRC2, PDCD5, TNFSF10, MRTFA, NLE1, NLRP3, MEN1, NLRC4, SENP1, HTRA2, BCL2L11, PERP, NLRP12, NDUFA13, DIABLO, NLRP1, IL24, BID, DAP, PAK2, JAK2,
F2R, FAS, EPHA7, MYC, PYCARD, ASPH, BCAP31, TNF, SIAH2, RNF34, AVP, ACVR1C, SRC, FNIP1, CASP2, SIRT1, TFAP4, CDKN1B, ACER2, WNT9A, CARD8, TRAF2, CASP1, KLF4, NOD1,
TNFSF15, EGLN3, BCL2L10, RIPK1, ARRB1
